Relations of Homo sapiens HTR2C in curated interaction databases, through Pathway Commons

HTR2C interacts with ACP2 (IntAct/BioGRID) [PMID 28514442]; ACTA2 (IntAct/BioGRID) [PMID 28514442, 33961781]; ADAM9 (BioGRID) [PMID 33961781]; ADRB2 (IntAct) [PMID 15518545, 30157263]; ALG10 (IntAct/BioGRID) [PMID 28514442, 33961781]; ALG8 (IntAct/BioGRID) [PMID 28514442]; ANGEL1 (IntAct/BioGRID) [PMID 28514442, 33961781]; APBA1 (BioGRID/HPRD) [PMID 12006486]; ARL10 (IntAct/BioGRID) [PMID 28514442, 33961781]; ARRB2 (BioGRID/HPRD) [PMID 14602721, 18768750]; ASPH (IntAct/BioGRID) [PMID 28514442]; ATP2B2 (IntAct/BioGRID) [PMID 28514442, 33961781]; ATP2B3 (IntAct/BioGRID) [PMID 28298427]; ATP5F1B (IntAct/BioGRID) [PMID 28514442, 33961781]; ATP5PB (IntAct/BioGRID) [PMID 28514442, 33961781]; ATP6AP2 (IntAct/BioGRID) [PMID 28298427]; ATP6V0C (IntAct/BioGRID) [PMID 28298427]; BRAT1 (BioGRID) [PMID 33961781]; BTAF1 (IntAct/BioGRID) [PMID 28514442, 33961781]; C19orf25 (IntAct/BioGRID) [PMID 28514442]; C4orf3 (IntAct/BioGRID) [PMID 28298427]; C6orf47 (IntAct/BioGRID) [PMID 28514442, 33961781]; CALM1 (BioGRID/HPRD) [PMID 18768750]; CALM2 (BioGRID/HPRD) [PMID 18768750]; CALM3 (BioGRID/HPRD) [PMID 18768750].
HTR2C interacts with CAMK1 (BioGRID) [PMID 33961781]; CAND1 (IntAct/BioGRID) [PMID 28514442]; CAND2 (IntAct/BioGRID) [PMID 28514442, 33961781]; CAV1 (IntAct/BioGRID) [PMID 28514442, 33961781]; CBX3 (IntAct/BioGRID) [PMID 28298427]; CDS1 (BioGRID) [PMID 33961781]; CERS2 (IntAct/BioGRID) [PMID 28514442, 33961781]; CERS5 (IntAct/BioGRID) [PMID 28514442, 33961781]; CERS6 (IntAct/BioGRID) [PMID 28514442, 33961781]; CHRM4 (IntAct) [PMID 15518545]; CIP2A (IntAct/BioGRID) [PMID 28514442, 33961781]; CNIH1 (IntAct/BioGRID) [PMID 32296183]; CRELD1 (IntAct/BioGRID) [PMID 28298427]; DCAF11 (BioGRID) [PMID 33961781]; DERL2 (BioGRID) [PMID 33961781]; DLG1 (IntAct) [PMID 29144123, 30126976]; DLG4 (BioGRID/HPRD) [PMID 12006486]; DPY19L4 (IntAct/BioGRID) [PMID 28514442, 33961781]; ECPAS (IntAct/BioGRID) [PMID 28514442, 33961781]; EFR3A (IntAct/BioGRID) [PMID 28514442]; EIF2B3 (IntAct/BioGRID) [PMID 28514442]; EMP1 (IntAct/BioGRID) [PMID 32296183]; ERG28 (IntAct/BioGRID) [PMID 28298427]; EXTL3 (IntAct/BioGRID) [PMID 28514442]; FADS1 (IntAct/BioGRID) [PMID 28514442, 33961781].
HTR2C interacts with FAM210B (IntAct/BioGRID) [PMID 28514442, 33961781]; FAM241B (IntAct/BioGRID) [PMID 28514442]; FITM2 (IntAct/BioGRID) [PMID 28514442, 33961781]; GHITM (IntAct/BioGRID) [PMID 28298427]; GHSR (IntAct) [PMID 25727097]; GJA1 (IntAct/BioGRID) [PMID 28298427]; GLMN (IntAct/BioGRID) [PMID 28514442, 33961781]; GNAQ (HPRD) [PMID 11916537]; GNB2 (IntAct/BioGRID) [PMID 28514442]; GOLGA5 (IntAct/BioGRID) [PMID 28514442, 33961781]; GPR37 (IntAct/BioGRID) [PMID 28298427]; GPR50 (IntAct/BioGRID) [PMID 28514442, 33961781]; GPR89A (IntAct/BioGRID) [PMID 28514442, 33961781]; GPR89B (BioGRID) [PMID 28514442, 33961781]; GPRC5B (IntAct/BioGRID) [PMID 28298427]; GPRC5C (IntAct/BioGRID) [PMID 28514442, 33961781]; HEATR3 (IntAct/BioGRID) [PMID 28514442, 33961781]; HMOX2 (IntAct/BioGRID) [PMID 28514442, 33961781]; HTR2A (IntAct) [PMID 28258217, 30157263]; HTR2B (IntAct) [PMID 28258217]; IPO11 (IntAct/BioGRID) [PMID 28514442, 33961781]; IPO7 (IntAct/BioGRID) [PMID 28514442, 33961781]; IPO9 (IntAct/BioGRID) [PMID 28514442]; ITPA (IntAct/BioGRID) [PMID 28514442]; ITPRIPL1 (IntAct/BioGRID) [PMID 28514442, 33961781].
HTR2C interacts with KLRG2 (IntAct/BioGRID) [PMID 28514442, 33961781]; KNTC1 (IntAct/BioGRID) [PMID 28514442, 33961781]; LGALS3 (IntAct/BioGRID) [PMID 28514442, 33961781]; LIN7C (IntAct/BioGRID/HPRD) [PMID 12006486, 28298427]; LMBRD2 (IntAct/BioGRID) [PMID 28514442, 33961781]; LPCAT3 (IntAct/BioGRID) [PMID 28514442, 33961781]; LRRC1 (BioGRID) [PMID 33961781]; LRRC8A (IntAct/BioGRID) [PMID 28514442, 33961781]; MBOAT7 (IntAct/BioGRID) [PMID 28514442]; MFSD14A (IntAct/BioGRID) [PMID 28298427]; MFSD8 (BioGRID) [PMID 33961781]; MPDZ (IntAct/BioGRID/HPRD) [PMID 9537516, 11150294, 12682077]; MRS2 (IntAct/BioGRID) [PMID 28514442, 33961781]; MT-ATP8 (IntAct/BioGRID) [PMID 28514442]; MTNR1A (IntAct) [PMID 25770211]; MTNR1B (IntAct) [PMID 25770211]; MTX1 (IntAct/BioGRID) [PMID 28514442, 33961781]; NCAPD2 (IntAct/BioGRID) [PMID 28514442]; NCAPG (IntAct/BioGRID) [PMID 28514442]; NT5C3A (IntAct/BioGRID) [PMID 28514442, 33961781]; PDS5B (IntAct/BioGRID) [PMID 28514442, 33961781]; PDXDC1 (IntAct/BioGRID) [PMID 28514442, 33961781]; PLP1 (IntAct/BioGRID) [PMID 28298427]; PPM1G (IntAct/BioGRID) [PMID 28330616]; PTRH2 (IntAct/BioGRID) [PMID 28514442, 33961781].
HTR2C interacts with RBM14 (IntAct/BioGRID) [PMID 28514442, 33961781]; RETREG2 (IntAct/BioGRID) [PMID 28514442, 33961781]; RETREG3 (IntAct/BioGRID) [PMID 28514442, 33961781]; RINT1 (IntAct/BioGRID) [PMID 28514442, 33961781]; RMND1 (IntAct/BioGRID) [PMID 28514442, 33961781]; RTN4 (IntAct/BioGRID) [PMID 28298427, 28514442, 33961781]; SCRIB (IntAct) [PMID 29144123, 30126976]; SEC63 (IntAct/BioGRID) [PMID 28514442, 33961781]; SERINC1 (IntAct/BioGRID) [PMID 28514442, 33961781]; SFXN5 (IntAct/BioGRID) [PMID 28514442]; SGCB (IntAct/BioGRID) [PMID 28298427]; SLC19A2 (IntAct/BioGRID) [PMID 28514442, 33961781]; SLC29A1 (IntAct/BioGRID) [PMID 28298427]; SLC35F1 (IntAct/BioGRID) [PMID 28514442, 33961781]; SLC35F2 (IntAct/BioGRID) [PMID 28514442, 33961781]; SLC35G2 (IntAct/BioGRID) [PMID 28514442, 33961781]; SLC39A1 (IntAct/BioGRID) [PMID 28298427, 28514442]; SLC39A10 (BioGRID) [PMID 33961781]; SLC39A6 (BioGRID) [PMID 33961781]; SLC39A9 (IntAct/BioGRID) [PMID 32296183]; SNTA1 (BioGRID) [PMID 15123239]; SPNS1 (IntAct/BioGRID) [PMID 28298427]; SYNGR2 (IntAct/BioGRID) [PMID 28514442]; TAPBP (IntAct/BioGRID) [PMID 28514442, 33961781]; TBC1D15 (IntAct/BioGRID) [PMID 28514442, 33961781].
HTR2C interacts with TM9SF2 (IntAct/BioGRID) [PMID 28298427]; TM9SF3 (IntAct/BioGRID) [PMID 28514442, 33961781]; TMBIM6 (IntAct/BioGRID) [PMID 32296183]; TMEM147 (IntAct/BioGRID) [PMID 28514442, 32296183, 33961781]; TMEM94 (IntAct/BioGRID) [PMID 28298427]; TMPPE (IntAct/BioGRID) [PMID 28514442, 33961781]; TNPO2 (IntAct/BioGRID) [PMID 28514442, 33961781]; TNPO3 (IntAct/BioGRID) [PMID 28514442, 33961781]; TPI1 (IntAct/BioGRID) [PMID 28298427]; TRMT11 (BioGRID) [PMID 33961781]; TVP23C (IntAct/BioGRID) [PMID 28514442, 33961781]; UBE2Q1 (IntAct/BioGRID) [PMID 28514442, 33961781]; XPO7 (IntAct/BioGRID) [PMID 28514442, 33961781].